Organism: Rattus norvegicus
Source: Rat Genome Database disease ontology annotations
Further genes annotated only to more specific terms: 342
Evidence codes: IEP expression pattern; ISO sequence orthology

Genes annotated directly (4):
- Chuk (component of inhibitor of nuclear factor kappa B kinase complex): ISO from CTD PMID:10195895
- Nos2 (nitric oxide synthase 2): ISO PMID:19283362
- Prkcb (protein kinase C, beta): IEP PMID:15496608
- Prss8 (serine protease 8): ISO from CTD PMID:22705055

Disease: Fetal Diseases
Pathophysiological conditions of the FETUS in the UTERUS. Some fetal diseases may be treated with FETAL THERAPIES.
Identifier: DOID:9001984
Synonyms: Embryopathies; Embryopathy; Fetal Disease
Parent terms: is a Congenital, Hereditary, and Neonatal Diseases and Abnormalities; is a Pregnancy Complications
Child terms with annotated genes: fetal alcohol spectrum disorder (46); chorioamnionitis (10); fetal encasement syndrome (1); hemolytic disease of the fetus (82); meconium aspiration syndrome (6); Megaduodenum (8); Fetal Growth Retardation (176); Fetal Macrosomia (11); Fetal Nutrition Disorders (6); Nuchal Cord (8); Fetal Inflammatory Response Syndrome (1); Multiple Pterygium Syndrome, Lethal Type (3); Fetal Hypoxia (7); Pyelectasis (20); Diabetic Embryopathy (1)
